# negative regulation of pinocytosis

Organism: Gallus gallus
Source: Gene Ontology annotations
Aspect: biological process
Evidence codes: IEA electronic annotation

Any process that stops, prevents, or reduces the frequency, rate or extent of pinocytosis. Pinocytosis is the process in which cells take in liquid material from their external environment; literally 'cell drinking'. Liquid is enclosed in vesicles, formed by invagination of the plasma membrane. These vesicles then move into the cell and pass their contents to endosomes.

Genes annotated directly (3):
- CAV1 (caveolin 1): involved in, IEA
- NR1H3 (nuclear receptor subfamily 1 group H member 3): involved in, IEA
- PROM2 (prominin 2): involved in, IEA

Identifier: GO:0048550
Synonyms: down regulation of pinocytosis; down-regulation of pinocytosis; downregulation of pinocytosis
Parent terms: is a negative regulation of endocytosis; is a regulation of pinocytosis
Regulates: negatively regulates pinocytosis
